Organism: Saccharomyces cerevisiae S288C
Source: Gene Ontology annotations
Aspect: molecular function
Evidence codes: IDA direct assay

Genes annotated directly (1):
- FLP1: enables, IDA PMID:6286142

GO term: site-specific recombinase activity
Catalysis of the formation of new phosphodiester bonds between a pair of short, unique target DNA sequences.
Identifier: GO:0009009
Synonyms: RecA-family recombinase activity
Parent terms: is a integrase activity
